Organism: Xenopus laevis
Source: Alliance of Genome Resources disease annotations
Evidence codes: IEA electronic annotation

Associated genes (2):
- megf10.S (multiple EGF like domains 10 S homeolog): implicated via orthology, IEA based on MEGF10 (Hsa)
- megf10.L (multiple EGF like domains 10 L homeolog): implicated via orthology, IEA based on MEGF10 (Hsa)

Disease: congenital myopathy 10A
A congenital myopathy characterized by proximal and generalized muscle weakness, respiratory difficulties, joint contractures, and scoliosis that has material basis in homozygous or compound heterozygous mutation in MEGF10 on chromosome 5q23.2.
Identifier: DOID:0111333
Synonyms: CMYO10A; CMYP10A; congenital myopathy 10A, severe variant; early-onset myopathy-areflexia-respiratory distress-dysphagia syndrome; EMARDD; MEGF10-related myopathy
Parent terms: is a autosomal recessive disease; is a congenital myopathy; is a Deglutition Disorders; is a Respiration Disorders; is a Abnormal Reflexes
